# Highly expressed in Placenta epithelial cell

Organism: Mus musculus
Source: miEAA, Cellular miRNAome Highly expressed mature

microRNAs (10):
mmu-let-7f-5p, mmu-miR-100-5p, mmu-miR-125a-5p, mmu-miR-127-3p, mmu-miR-181a-5p, mmu-miR-22-3p, mmu-miR-26a-5p, mmu-miR-27a-3p, mmu-miR-92a-3p, mmu-miR-99b-5p
